ATP-dependent chromatin remodeler activity
Xenopus laevis, Gene Ontology annotations

An activity, driven by ATP hydrolysis, that modulates the contacts between histones and DNA, resulting in a change in chromosome architecture within the nucleosomal array, leading to chromatin remodeling.

Identifier: GO:0140658
Synonyms: ATP hydrolysis-dependent chromatin remodeler activity; ATP-dependent chromatin remodeller activity; ATPase-dependent chromatin remodeler activity
Parent terms: is a ATP-dependent activity, acting on DNA
Aspect: molecular function
Evidence codes: IEA electronic annotation

Genes annotated directly (3):
- srcap.L (Snf2-related CREBBP activator protein L homeolog): enables, IEA
- ino80.L (INO80 complex ATPase subunit L homeolog): enables, IEA
- srcap.S (Snf2-related CREBBP activator protein S homeolog): enables, IEA
